Gene set: FAM134B
Species: Homo sapiens
Database: Harmonizome dataset Pathway Commons Protein-Protein Interactions
Description: family with sequence similarity 134, member B. The protein encoded by this gene is a cis-Golgi transmembrane protein that may be necessary for the long-term survival of nociceptive and autonomic ganglion neurons. Mutations in this gene are a cause of hereditary sensory and autonomic neuropathy type IIB (HSAN IIB), and this gene may also play a role in susceptibility to vascular dementia. Alternatively spliced transcript variants encoding multiple isoforms have been observed for this gene. [provided by RefSeq, Nov 2011] (NCBI Entrez Gene Database, 54463)
Link: http://www.ncbi.nlm.nih.gov/gene/54463
Set type: interacting protein
Association: protein-protein associations from low-throughput or high-throughput protein-protein interaction data
Measurement: association by data aggregation

Genes (2):
SNAPIN APP
